# GRASP

Organism: Homo sapiens
Source: Harmonizome dataset Pathway Commons Protein-Protein Interactions
Set type: interacting protein
Association: protein-protein associations from low-throughput or high-throughput protein-protein interaction data
Measurement: association by data aggregation

GRP1 (general receptor for phosphoinositides 1)-associated scaffold protein. This gene encodes a protein that functions as a molecular scaffold, linking receptors, including group 1 metabotropic glutamate receptors, to neuronal proteins. The encoded protein contains conserved domains, including a leucine zipper sequence, PDZ domain and a C-terminal PDZ-binding motif. Alternately spliced transcript variants have been observed for this gene.[provided by RefSeq, Dec 2012] (NCBI Entrez Gene Database, 160622)

Genes (8):
CYTH2, CYTH3, DLG4, GABBR2, GRM1, GRM2, GRM3, GRM5

Link: http://www.ncbi.nlm.nih.gov/gene/160622
